Organism: Homo sapiens
Source: ChEA3 tissue library, liver
Content: genes co-expressed with the factor in samples of this tissue

Co-expressed genes (300):
PLGLB2 RNASE4 NT5C1B GPR146 SAA2-SAA4 CCDC196 ZFP92 RP11-134G8.6 DPPA2P4 ACOT6 RP11-104G3.2 RP11-204M4.2 MT1X RP11-111F5.5 MGAT2 TLCD4-RWDD3 RP11-1036E20.7 RP11-262H14.11 SPAAR LILRA3 AC144568.4 RP11-1305N21.3 RP11-353N4.5 FDPSP3 GCSHP3
UBXN8 ZP3RP AHCYP2 KIAA0040 RP11-903H12.5 SEPTIN14P19 RP11-848G14.2 FOXD3 MT1CP AC000095.12 OR7E47P GLUD1P2 MT1DP AC005779.2 CEP164P1 RP11-236F9.2 CR848007.2 FXYD6-FXYD2 COX7BP2 RP11-505K9.4 LDHAL6B FTCDNL1 SMIM2 ACSM5P1 CLDN34
RSU1P2 SAA1 BMS1P7 C14orf180 AC243587.1 HMGN2P5 RP11-128B16.5 AP002884.2 SIGLEC11 SEC22B SPTLC1P1 CCPG1 LRRC74BNL RP11-231C14.6 TEX12 PSMB3P2 RNF2P1 RP11-6B6.3 AC073135.8 CICP6 OR5AK2 RIOX1 RP11-702H23.2 RP11-98L12.2 SRP54-AS1
SIGLEC22P SAA4 TSSK1B MRPL35P3 RP11-369J21.13 POLDIP2 ST13P5 SLC25A52 RP11-84A14.6 CPT2 RPL7P60 RP11-435F17.3 HNRNPCP2 RP11-403I13.4 LMAN1L LINC00674 CCM2L MBL1P IFITM4P FAM238A RP11-574E24.3 PZP2P RPL13P6 PCBP2P1 RP11-763B22.3
FADS2B ADAM20P1 EEF1DP2 C11orf97 AC007389.1 AC007228.8 FBP2 API5P2 HMGB3P20 LINC02881 GLUD1P3 CALML3 GPR79P SEC16B PGBD4P3 ERICH2 AC025263.3 CTB-20D2.1 PINK1 PKD1L3 C3orf80 R3HDM2 CCDC179 PGA5 BP-2171C21.2
RP11-697N18.3 FAM91A3P SPINK7 SCGB1A1 HCG22 AC092798.2 PFN1P3 RP11-497H16.7 RP11-73B2.6 BMS1P21 DYNLRB2 RP11-403P17.5 RP11-1221G12.2 RP11-343C2.7 RPS21P4 CH17-478G19.2 GLUD1P6 PDZK1P1 FAM25A IDI2 CFAP99 RP11-464D20.2 AC213203.1 RP11-146B14.1 CSNK2A3
XX-FW81066F1.2 CLCP1 RP11-403I13.9 RP11-508N22.9 RP11-343C2.9 RP11-157L3.6 LRTM3 ADIPOQ HSFY2 CTD-2285G11.1 RP5-937E21.8 HNRNPA1P7 RP11-475I24.9 ESRRAP2 CLCA4 RP11-15B24.3 RPL23AP51 ANKRD20A17P IMPA1P1 TEX21P RP11-342A23.1 RP11-23J9.7 RP5-1173I20.1 ADAD2 RP11-553K23.2
THTPA SLC6A21P RP11-407P15.1 CTD-2547E10.6 HCG27 SYNJ2BP-COX16 PSPC1P1 PPP1R2P2 HHATL RP11-25H11.1 YTHDF3 RP11-382B18.5 RP13-210D15.4 AL365273.1 ASB15 WASHC2FP RPL23AP57 UBE2L2 RP11-100G15.12 FAM91A1 GS1-114I9.3 AC023908.1 RP11-741G21.1 RP11-727A23.1 GOLGA8M
RP4-777O23.3 ST3GAL1P1 PPP1R2B GNPNAT1 TPTE2P5 BMS1P3 OAZ3 MUC22 DFFBP1 LRRC77P RP11-605P22.1 CTD-2207L17.1 H3P4 OR5BK1P C16orf46 RP4-614O4.11 OR6M3P TRIM26BP ATE1OSP ERICH6 SLC39A12 HORMAD2 ENPP7P4 OFD1P6Y AC018735.1
MED28P7 PFN1P6 ANTXRLP1 ZNRF2P2 IGHE NUP210P3 RP11-643G16.4 BMS1P4 CTC-312O10.2 PTCHD3P1 CTD-2313N18.7 SCAMP1 RP11-206L10.8 RP11-10G12.2 TCL1B HMGB1P35 RP11-478C6.2 FAM25BP HMGN2P38 MYH2 HNRNPA1P62 MIPEPP3 RP11-303G3.6 SAA2 RP11-346J10.2
RBM8B DEFB109B RP11-212P7.1 RP11-467J12.4 RP11-69H7.2 TRGV1 PPIEL SMURF2P1 ABCB1 RPS10P2 WDR89 AC092835.2 RP11-77K12.5 AC130709.1 RP11-141C7.5 OR2C3 IGKJ2 AC010547.9 PPP1R2 RP11-23J9.6 RP11-274B21.13 RP11-123K3.4 ZNF839 SMAD1 BMS1P2
RP11-55J15.2 ULK4P2 MEI4 PLGLA RSU1P3 AC093642.5 PFN1P4 PYY2 AC010642.2 NUS1P2 PCBP2 RP11-214K3.25 RP11-434D12.1 RP11-495P10.10 XXBAC-BPG181B23.6 RP11-885B4.2 FDPSP7 TMED6 RP5-1065J22.4 RBBP4P2 UCHL3 CTC-490E21.12 PRIM2 OR10J7P ADRB3

Transcription factor: LHX2 (LIM homeobox 2)
